ZNF581 (zinc finger protein 581)
Homo sapiens, ChEA3 tissue library, retina

Content: genes co-expressed with the factor in samples of this tissue

Co-expressed genes (300):
TRAF7, EIF3D, UNC93B1, PGLS, SSH3, TKT, SF3A2, SLC25A1, CORO1B, NOB1, SMARCD2, EIF3G, MRPL37, PHLDB3, HS1BP3, GRAMD1A, SYNGR2, MAPKAPK3, CRAT, ST6GALNAC4, PRKCSH, GYS1, IL17RC, ARAP1, SARS2,
GIT1, HOMER3, UNC45A, SND1, RPL29, NME4, GRHPR, NCKAP5L, SUMF2, TMEM101, SNAPC2, RFXANK, MVB12A, SLC25A39, AKT1S1, RPLP1, DDOST, QARS, MAN2B1, BCKDK, SLC67A1, NUDT22, TEN1, SPATA20, HDAC10,
SIX5, TMEM150A, MRPL10, RPL18, PTPA, ADSL, FAM234A, APH1A, PSMB8, EEF2, RPS2, ERGIC3, SYMPK, UBAC2, MAP2K2, GPX1, PES1, CCDC61, POLL, RPL12, GSTK1, MPG, NOA1, PIGT, NADK,
POLDIP2, MRPL45, NECTIN2, UBXN1, RNPEPL1, SHB, TGFB1, TRAPPC2L, DNASE1L1, NEURL2, RILP, NUCB1, CYB5R3, MIF4GD, HPS1, PNPLA6, INO80B-WBP1, CRTAP, APRT, AGPAT2, TMEM161A, RNF123, SEPTIN9, ADAM15, INF2,
TCF25, EXOC3, INPPL1, GRN, ALDH3B1, BCAT2, CTDSP1, MRPS6, TMCO4, BFAR, GNPDA1, TRPC4AP, RPS28, NAGS, RPL18A, GALK1, ARAF, AGTRAP, RAB34, BAK1, ORAI3, TADA3, FBXL9P, ISOC2, MAN1B1,
THAP4, ABHD14B, SEC11A, CERS2, TSPO, RPL28, BCAR1, ABCC1, PARP3, EPS8L2, URAHP, YIF1A, COMT, TRMT2A, TLCD3A, RITA1, COASY, SKIC2, PHF23, MROH1, ATP13A1, RELA, HSF1, BABAM1, TST,
RPS2P5, GALE, TBC1D9B, SDF4, DHRSX, IFI35, SSR4, TMUB1, HM13, ERCC2, GBA1, FAM174C, PIK3R2, SCAMP2, PPIB, FGD1, WDR81, MAP2K5, PSKH1, DNM2, TSC2, PGAP6, LMAN2, SLC39A1, LAMB2,
SMOX, PAK4, EMD, MAF1, RPP25L, ACSF2, SLC35B2, MGAT4B, TRIM47, MAP3K11, MRPL12, ZNF512B, ERF, NAXE, BACE2, SPNS1, ZNF408, PPM1M, GTF2F1, RPS16, CD276, CAPN1, PHB1, PSMB10, PRKD2,
TSEN34, ACADS, PLXND1, GCAT, ERBB2, FBXW9, CDPF1, ERCC1, ELOVL1, KIF1C, CCDC22, MRPS2, ALG12, ACAA1, LMF2, THOP1, STK16, GLMP, TMEM115, DRG2, SHISA5, APEH, GFUS, NSMF, COPE,
SLC12A4, MMADHC, TMC6, SLC25A5, B9D1, RECQL5, AKT2, TMEM102, ACY1, JOSD2, PLXNB2, SYTL3, ADAMTS7P3, OPLAH, ABCD1, PRDX5, RRP1, TLCD1, SGSH, RAB5C, CTSA, AC012314.1, AC012314.2, AC012314.3, AC012314.4,
AC012314.5, AC012314.6, TMEM147, SLC35E4, MVP, RETSAT, DDIT4L, DPAGT1, HMGXB3, ZFPL1, NME2, TRIM28, GSTT2B, GAA, UAP1L1, CNPY3, B9D2, TP53I13, TM9SF1, FPGS, ERP29, POLRMTP1, RFNG, PNKP, BCAP31,
LTBR, PIH1D1, RHOD, CDK16, PLXNB3, MSRB1, SCRN2, LRRC41, KIAA2013, AAR2, SPATA12, CCDC106, GNG11, ZDHHC9, STYXL1, PUDP, TRPT1, UBXN6, SCAMP4, ACTMAP, IPO4, SLC19A1, PRMT7, CHST14, ALDH1A3
